# zinc:proton antiporter activity

Organism: Macaca mulatta
Source: Gene Ontology annotations
Aspect: molecular function
Evidence codes: IEA electronic annotation

Enables the transfer of zinc from one side of a membrane to the other according to the reaction: H+(out) + Zn2+(in) = H+(in) + Zn2+(out).

Genes annotated directly (3):
- SLC30A1 (solute carrier family 30 member 1): enables, IEA
- SLC30A2 (solute carrier family 30 member 2): enables, IEA
- SLC30A8 (solute carrier family 30 member 8): enables, IEA

Identifier: GO:0140826
Parent terms: is a zinc ion transmembrane transporter activity; is a metal cation:proton antiporter activity
